Organism: Homo sapiens
Source: CellMarker 2.0
Tissue: Capillary
Condition: normal

Marker genes (1):
- PTPRC (protein tyrosine phosphatase receptor type C): experiment (PMID 35212715)

Cell type: Lymphocyte, Capillary
Cell Ontology: CL:0000542
Papers: Mapping the developing human cardiac endothelium at single cell resolution identifies MECOM as a regulator of arteriovenous gene expression. Cardiovascular research 2022 (PMID 35212715)
